malate metabolic process
Canis lupus familiaris, Gene Ontology annotations

The chemical reactions and pathways involving malate, the anion of hydroxybutanedioic acid, a chiral hydroxydicarboxylic acid. The (+) enantiomer is an important intermediate in metabolism as a component of both the TCA cycle and the glyoxylate cycle.

Identifier: GO:0006108
Synonyms: malate metabolism
Parent terms: is a dicarboxylic acid metabolic process
Aspect: biological process
Evidence codes: IBA biological aspect of ancestor; IEA electronic annotation

Genes annotated directly (2):
- FH (fumarate hydratase): involved in, IBA; IEA
- MDH1B (malate dehydrogenase 1B): involved in, IEA; IBA

Genes annotated directly: involved in, IEA (8):
- SUCLG1 (succinate-CoA ligase GDP/ADP-forming subunit alpha)
- D2HGDH (D-2-hydroxyglutarate dehydrogenase)
- ME1 (malic enzyme 1)
- ME3 (malic enzyme 3)
- ME2 (malic enzyme 2)
- A0A8I3S3J3
- MDH1 (malate dehydrogenase 1)
- MDH2 (malate dehydrogenase 2)
